# PMC5035084-pone.0163362.s004.docx-0-SNP Within Frequency Range 1 1000-1 10000 MAF 0 1-0 01 MAF

Organism: Homo sapiens
Source: Enrichr library Rummagene transcription factors
Set type: gene sets mined from supplementary tables of open-access papers
Resource: https://rummagene.com/

Genes (17):
- ANK2 (ankyrin 2)
- CACNA1C (calcium voltage-gated channel subunit alpha1 C)
- EYA4 (EYA transcriptional coactivator and phosphatase 4)
- HCN4 (hyperpolarization activated cyclic nucleotide gated potassium channel 4)
- ILK (integrin linked kinase)
- JPH2 (junctophilin 2)
- KCNH2 (potassium voltage-gated channel subfamily H member 2)
- MYOM1 (myomesin 1)
- MYPN (myopalladin)
- NEBL (nebulette)
- PDLIM3 (PDZ and LIM domain 3)
- SCN5A (sodium voltage-gated channel alpha subunit 5)
- TMEM43 (transmembrane protein 43)
- TMPO (thymopoietin)
- TRPM4 (transient receptor potential cation channel subfamily M member 4)
- TTN (titin)
- VCL (vinculin)

Study: PMC5035084
